Gene list: Gestational trophoblastic tumor
Species: Homo sapiens
Database: Enrichr library Rare Diseases GeneRIF ARCHS4 Predictions
Set type: genes associated with a disease
Resource: https://www.ncbi.nlm.nih.gov/gene/about-generif

Genes (200):
A4GALT, ABCC1, ABCD1, ABTB2, ACTN1, ACTN4, AKT1S1, ANO6, ANXA11, APH1A, ARHGAP31, ARHGEF11, ARHGEF2, B4GALT1, B4GALT5, BAX, BCL3, BCL9L, BMP1, CAPN1, CAPNS1, CAPZB, CD151, CD81, CDC42BPB,
CEBPB, CHMP4B, CHPF2, CLPTM1, CNOT12, CTDSP1, CTSZ, CYFIP1, DLST, DNM2, DRAM1, DUSP5, ECE1, EHD1, EHD4, ELF4, ELL, EML3, EMP1, ENG, EPAS1, ERF, FBRS, FLII, FLVCR2,
FNDC3B, FOSL2, FURIN, GAA, GAK, GNA12, GNAI2, GNB2, GNS, GRAMD1A, GRINA, GRN, H6PD, HDLBP, HELZ2, ICAM1, IER3, IGF2R, IL13RA1, INF2, INPPL1, ISY1-RAB43, ITGB5, ITPKC, ITPRIPL2,
KHNYN, LAMB1, LAMB2, LAMC1, LAMP1, LASP1, LRP1, LRP10, MAFK, MAN2B1, MAPKAPK2, METRNL, MGAT1, MGAT4B, MICALL1, MINK1, MMP14, MOB3C, MOGS, MSC, MVP, MYH9, MYO1C, MYO1E, MYO9B,
MYOF, NAGLU, NCOR2, NDST1, NECTIN2, NFE2L1, NFE2L2, NFKB1, NFKB2, NIBAN2, NINJ1, NOP9, NPLOC4, NUCB1, OGFR, P4HB, PACSIN2, PALM2AKAP2, PDCD1LG2, PFKFB3, PGAP6, PHRF1, PIEZO1, PIM3, PLAUR,
PLEKHM2, PLXNB2, PLXND1, PML, PNPLA6, PPARD, PTPN1, PXDC1, RAB20, RAB35, RAB5C, RAPGEF1, RELB, RIPK1, RNF19B, RRAS, RRBP1, RXRA, S100A11, SBNO2, SDC4, SDF4, SEC61A1, SEPTIN9, SHC1,
SLC12A4, SLC38A10, SLC39A7, SLC4A2, SLC9A1, SNX33, SNX9, SOCS3, SPHK1, SPSB1, SQOR, SRC, STAT6, STK24, STOM, SUPT6H, SURF4, SZRD1, TAOK2, TBC1D2B, TFE3, TGFBR2, TGOLN2, TICAM1, TJP2,
TLN1, TMBIM1, TMEM127, TMEM214, TMEM63B, TNFAIP2, TNFRSF1A, TNIP1, TNS3, TOM1, TPM4, TRAF1, TRAPPC10, TRIM25, TRIP10, TSPAN4, UBE2Z, UPF1, VASP, WDR1, WDR81, ZC3H12A, ZDHHC5, ZNFX1, ZSWIM8
